Organism: Homo sapiens
Source: miEAA, GO Annotations indirect mature

microRNAs (88):
- hsa-let-7a-2-3p
- hsa-miR-135a-5p
- hsa-miR-5692a
- hsa-miR-6869-5p
- hsa-miR-548az-5p
- hsa-miR-381-3p
- hsa-miR-20a-3p
- hsa-miR-548n
- hsa-miR-4789-5p
- hsa-miR-4668-3p
- hsa-miR-4684-5p
- hsa-miR-23b-3p
- hsa-miR-4797-5p
- hsa-miR-183-3p
- hsa-miR-130a-5p
- hsa-miR-6894-3p
- hsa-miR-526b-3p
- hsa-miR-3622a-3p
- hsa-miR-4766-3p
- hsa-miR-548t-5p
- hsa-miR-20a-5p
- hsa-miR-4793-3p
- hsa-miR-558
- hsa-miR-127-5p
- hsa-let-7b-3p
- hsa-miR-223-5p
- hsa-miR-548l
- hsa-miR-4724-5p
- hsa-miR-23c
- hsa-miR-135b-5p
- hsa-miR-1228-3p
- hsa-miR-374c-3p
- hsa-miR-4796-3p
- hsa-miR-3622b-3p
- hsa-let-7f-1-3p
- hsa-miR-4325
- hsa-miR-6806-3p
- hsa-miR-1468-3p
- hsa-miR-1277-5p
- hsa-miR-5011-5p
- hsa-miR-4328
- hsa-miR-8485
- hsa-miR-4768-5p
- hsa-miR-519d-3p
- hsa-miR-329-3p
- hsa-miR-3609
- hsa-miR-3119
- hsa-miR-93-5p
- hsa-miR-187-5p
- hsa-miR-548c-3p
- hsa-miR-3941
- hsa-miR-3924
- hsa-miR-6809-3p
- hsa-miR-153-5p
- hsa-miR-5580-3p
- hsa-miR-3919
- hsa-miR-374a-5p
- hsa-miR-3928-5p
- hsa-miR-106b-5p
- hsa-miR-582-5p
- hsa-miR-3613-3p
- hsa-miR-218-5p
- hsa-miR-544b
- hsa-miR-24-3p
- hsa-miR-6514-3p
- hsa-miR-603
- hsa-miR-20b-5p
- hsa-miR-106a-5p
- hsa-miR-302f
- hsa-miR-23a-3p
- hsa-miR-548ah-5p
- hsa-miR-17-5p
- hsa-let-7a-3p
- hsa-miR-3160-3p
- hsa-miR-139-5p
- hsa-miR-33a-5p
- hsa-miR-300
- hsa-miR-511-3p
- hsa-miR-362-3p
- hsa-miR-190a-3p
- hsa-miR-4452
- hsa-miR-4487
- hsa-miR-98-3p
- hsa-miR-548p
- hsa-miR-3123
- hsa-miR-6833-3p
- hsa-miR-181a-5p
- hsa-let-7g-3p

microRNA set: positive regulation of nuclease activity (GO:0032075)
